# SW684

Organism: Homo sapiens
Source: Harmonizome dataset Sanger Dependency Map Cancer Cell Line Proteomics
Set type: cell line
Association: gene-cell line associations by differential expression of genes across cell lines
Measurement: protein expression by mass spectrometry

cell line derived from Other Sarcomas Tumour (Cell Model Passports, SIDM01175)

Higher abundance (100):
- ACTN1 (actinin alpha 1)
- AGAP3 (ArfGAP with GTPase domain, ankyrin repeat and PH domain 3)
- ANKH (ANKH inorganic pyrophosphate transport regulator)
- APOOL (apolipoprotein O like)
- ARHGEF2 (Rho/Rac guanine nucleotide exchange factor 2)
- ARMCX3 (armadillo repeat containing X-linked 3)
- ASF1B (anti-silencing function 1B histone chaperone)
- ATL3 (atlastin GTPase 3)
- B2M (beta-2-microglobulin)
- BAG5 (BAG cochaperone 5)
- BAZ2A (bromodomain adjacent to zinc finger domain 2A)
- BTN3A3 (butyrophilin subfamily 3 member A3)
- C11orf68 (chromosome 11 open reading frame 68)
- CAND2 (cullin associated and neddylation dissociated 2 (putative))
- CARS2 (cysteinyl-tRNA synthetase 2, mitochondrial)
- CCDC127 (coiled-coil domain containing 127)
- CCDC71L (coiled-coil domain containing 71 like)
- CDC42EP1 (CDC42 effector protein 1)
- CDH13 (cadherin 13)
- COMT (catechol-O-methyltransferase)
- CPOX (coproporphyrinogen oxidase)
- CTSB (cathepsin B)
- CTTNBP2NL (CTTNBP2 N-terminal like)
- DLGAP5 (DLG associated protein 5)
- ECHDC1 (ethylmalonyl-CoA decarboxylase 1)
- ECI2 (enoyl-CoA delta isomerase 2)
- EML3 (EMAP like 3)
- FAHD1 (FAH domain containing oxaloacetate decarboxylase 1)
- FDFT1 (farnesyl-diphosphate farnesyltransferase 1)
- FECH (ferrochelatase)
- FKBP8 (FKBP prolyl isomerase 8)
- FLNA (filamin A)
- FN1 (fibronectin 1)
- GATB (glutamyl-tRNA amidotransferase subunit B)
- GGH (gamma-glutamyl hydrolase)
- GHDC (GH3 domain containing)
- GIT2 (GIT ArfGAP 2)
- HLA-A (major histocompatibility complex, class I, A)
- HLA-B (major histocompatibility complex, class I, B)
- HLA-C (major histocompatibility complex, class I, C)
- HMGA1 (high mobility group AT-hook 1)
- HMGCL (3-hydroxy-3-methylglutaryl-CoA lyase)
- HNRNPA1 (heterogeneous nuclear ribonucleoprotein A1)
- HPCAL1 (hippocalcin like 1)
- HSCB (HscB mitochondrial iron-sulfur cluster cochaperone)
- HSPG2 (heparan sulfate proteoglycan 2)
- IGF1R (insulin like growth factor 1 receptor)
- LIPA (lipase A, lysosomal acid type)
- LMF2 (lipase maturation factor 2)
- LONP1 (lon peptidase 1, mitochondrial)
- LSS (lanosterol synthase)
- MMRN1 (multimerin 1)
- MYH9 (myosin heavy chain 9)
- NOTCH3 (notch receptor 3)
- NPC1 (NPC intracellular cholesterol transporter 1)
- NPC2 (NPC intracellular cholesterol transporter 2)
- NQO1 (NAD(P)H quinone dehydrogenase 1)
- NRP1 (neuropilin 1)
- NSA2 (NSA2 ribosome biogenesis factor)
- NSDHL (NAD(P) dependent 3-beta-hydroxysteroid dehydrogenase NSDHL)
- OXLD1 (oxidoreductase like domain containing 1)
- PES1 (pescadillo ribosomal biogenesis factor 1)
- PI4K2A (phosphatidylinositol 4-kinase type 2 alpha)
- PLIN2 (perilipin 2)
- PPCDC (phosphopantothenoylcysteine decarboxylase)
- PPIP5K2 (diphosphoinositol pentakisphosphate kinase 2)
- PURA (purine rich element binding protein A)
- RAB32 (RAB32, member RAS oncogene family)
- RAPGEF4 (Rap guanine nucleotide exchange factor 4)
- RDH11 (retinol dehydrogenase 11)
- RMND1 (required for meiotic nuclear division 1 homolog)
- RNASEH2B (ribonuclease H2 subunit B)
- RPF2 (ribosome production factor 2 homolog)
- RPUSD2 (RNA pseudouridine synthase domain containing 2)
- RRAGC (Ras related GTP binding C)
- RRP1 (ribosomal RNA processing 1)
- RRS1 (regulator of ribosome synthesis 1)
- SEC22B (SEC22 homolog B, vesicle trafficking protein)
- SEC61B (SEC61 translocon subunit beta)
- SEC63 (SEC63 protein translocation regulator)
- SLC25A1 (solute carrier family 25 member 1)
- SLFN5 (schlafen family member 5)
- SOD2 (superoxide dismutase 2)
- SPESP1 (sperm equatorial segment protein 1)
- STEAP3 (STEAP3 metalloreductase)
- SYNE1 (spectrin repeat containing nuclear envelope protein 1)
- TACC1 (transforming acidic coiled-coil containing protein 1)
- TIMELESS (timeless circadian regulator)
- TIMM10 (translocase of inner mitochondrial membrane 10)
- TK2 (thymidine kinase 2)
- TMX3 (thioredoxin related transmembrane protein 3)
- TOM1L2 (target of myb1 like 2 membrane trafficking protein)
- TPP1 (tripeptidyl peptidase 1)
- TRAPPC12 (trafficking protein particle complex subunit 12)
- TRIOBP (TRIO and F-actin binding protein)
- TSPYL1 (TSPY like 1)
- UBXN4 (UBX domain protein 4)
- USP7 (ubiquitin specific peptidase 7)
- VKORC1 (vitamin K epoxide reductase complex subunit 1)
- WDR12 (WD repeat domain 12)

Lower abundance (100):
HELLS, CEACAM6, LANCL2, MAGED2, CBX8, SLC27A4, TDRD5, EIF2B2, KRT84, BCL2L12, ADI1, APOB, SLBP, SH3GLB2, ACAD11, EML1, SMG8, POLR2C, EZH2, BLOC1S1, STX8, NR2C2AP, BID, ISOC1, ATRN,
APOE, WNK1, CD300E, TSPAN3, HERPUD2, SUMO1, POU2F1, PISD, RBFOX2, ARL2BP, UBE3C, AMDHD2, OSGEPL1, POLDIP3, SFXN2, WDR33, RNF114, GGT7, DNAJB6, TUBA4A, ADAM10, SCLY, FCRLA, AGPAT2, FXN,
RPS4Y1, PPFIA1, BUD13, HIP1, NFXL1, SVIP, CNTNAP1, PRPSAP2, HAUS8, PPP2R5C, VPS53, IAH1, NCLN, IGSF1, SPTY2D1, VCP, KMT2A, PWWP2A, SCUBE1, BAG4, USF2, RNF214, SP110, SEC24B, PTPRCAP,
XTBD1, ZFC3H1, COA1, RIPK1, KATNAL2, LYRM2, MTX3, BCL10, RNF181, AHR, KIF3A, PNMA1, HLTF, C1orf52, CACNA1B, HELZ, DUSP12, RABGGTB, PRRC2B, JMJD6, MAD2L2, DENND4C, SFXN1, LSM14A, RRM1

Link: https://cellmodelpassports.sanger.ac.uk/passports/SIDM01175
